GO term: structural constituent of skin epidermis
Species: Bos taurus
Database: Gene Ontology annotations
Description: The action of a molecule that contributes to the structural integrity of an epidermal cutaneous structure.
Identifier: GO:0030280
Parent terms: is a structural molecule activity
Aspect: molecular function
Evidence codes: IBA biological aspect of ancestor; IEA electronic annotation; ISS sequence or structural similarity

Genes annotated directly (4):
- KRT10 (keratin 10): enables, IEA; IBA
- LORICRIN (loricrin cornified envelope precursor protein): enables, IEA
- TUFT1 (tuftelin 1): enables, ISS
- PNPLA1 (patatin like phospholipase domain containing 1): enables, IEA

Genes annotated directly: enables, IBA (36):
KRT83, KRT25, KRT35, KRT7, KRT42, LOC787600, KRT39, KRT75, KRT73, KRT14, KRT20, KRT40, KRT72, LOC507184, KRT12, KRT24, KRT17, KRT71, LOC100336907, KRT37, KRT5, KRT77, KRT9, KRT13, KRT23,
KRT27, KRT80, KRT81, KRT28, KRT79, KRT78, KRT3, KRT74, KRT86, KRT19, KRT26

Genes annotated directly: enables, IBA; IEA (4):
KRT36, KRT2, KRT84, KRT1
